Organism: Homo sapiens
Source: ChEA3 tissue library, pancreas
Content: genes co-expressed with the factor in samples of this tissue

Co-expressed genes (300):
SLF1, RBL1, CCDC18, ZGRF1, TBC1D31, BRIP1, FANCB, NEIL3, SKA3, CCDC138, BRCA2, CEP128, DNA2, SEPTIN7, STK4, VRK1, KIF15, VRK2, POLE2, EOMES, FANCM, KNL1, BARD1, DDX10, ESF1,
PRPF40A, CCZ1B, DDX46, RNF168, SMC6, GPATCH1, MRE11, DNAJC2, TGS1, PAXIP1, CCDC15, ARL13B, CRLF3, BLM, CEP19, RAD18, RP11-474G23.1, FANCL, LUC7L2, POLQ, ANP32B, STIL, WDR43, RAD9B, CLSPN,
NOP58, LYAR, MEMO1, MITD1, CEP57L1, HELLS, ZCCHC7, RP11-313P13.4, NVL, LIN9, FAM185A, CEP192, KIF14, CEP78, RPAP3, KIF20B, ZNF367, MAP7D3, S1PR5, WDR76, PSMC3IP, POLR3G, MCTP1, SCLT1, TENT2,
CEP83, HENMT1, CWC22, PPWD1, TAF4B, MTBP, RP11-673C5.1, ISY1, HSPBAP1, UTP14A, CEP70, SGO1, CCT6A2P, CCDC77, ANP32E, CCDC66, PARPBP, RNY4P13, GEN1, POLR3C, ZWILCH, H2BC7, UBXN2A, E2F2, CPAP,
CENPF, OXNAD1, PLEKHA8P1, NUP107, MATK, MCM8, C17orf67, H2AC17, PTPN2, UPF3B, ATAD5, NUP54, GATA2, TPM3, CC2D2B, DEK, SMCHD1, TDRD3, CENPL, H2BC15, NAP1L4, RAD54B, UBAP2, ZCWPW1, ORC2,
CLNS1A, ARL4A, BAZ1A, CHD1L, TRNT1, NAP1L1, CDYL, H2AC21, ZNF235, ITGB3BP, NIFK, FNBP1, UTP6, ARHGAP15, ZC3H15, KIF18A, RIOK1, CYRIB, MOB1A, TBP, MYBL1, KNTC1, EED, DIMT1, H2AC11,
CNTRL, CD160, DCUN1D1, FAM216A, THUMPD2, CENPK, FAM81A, ANXA2R, CNTLN, SLBP, GAB3, SPECC1, ZNF75A, CLEC2B, SMC4, LEO1, H2AC16, NOC3L, NPAT, PANK2, NDC80, RPL23AP2, HMGB2, EXO1, MBD4,
ICAM3, ZNF280C, H2BC3, H2BC17, CD28, H2AC14, UIMC1, CWF19L2, HNRNPA3P6, SGO2, H2AC8, ANKAR, H1-3, BANP, APOBEC3D, FLACC1, NFATC1, GNL3L, DNMT1, MCM10, ASPM, RAB8A, NFYB, GAPT, ANKRD44,
RMDN2, ZNF564, ZNF236, ECD, PRPF38A, MPHOSPH9, MGME1, NTAN1, DMC1, CENPI, CENPE, CKAP2L, RP11-632K20.7, H2AC20, MIER1, PTMA, CEP295, DNAJC21, RP9, SMC2, USP1, PRKCB, SLAMF6, DCP2, SPDL1,
DBF4, CKAP2, BRIX1, DDX55, DEPDC7, ANO2, CLEC4A, FAM78A, CIP2A, ZNF346, TAF2, SAXO6, AC005086.3, NIN, ERBIN, R3HDM1, TXNL4B, RP11-206L10.8, PIM2, CAPZA1, METTL8, KATNA1, STRADB, NASP, RSL1D1,
RFLNB, CASP8AP2, STK17B, NCAPG, VEGFC, BANK1, BTNL10P, ATXN7L1, QTRT2, PYHIN1, UPF2, BCL2A1, KLRF1, FBXO5, PLAC8, CCM2L, LSMEM1, CCNE2, ODF2, CCDC150, SUPV3L1, PVRIG, TFEC, C18orf54, FPR1,
APOBEC3G, HAUS6, EAF2, PUS7, H4C13, CASP1, DIAPH3, FYB1, NOL8, NUSAP1, RGS10, DPY19L1P1, H3C10, TRA2A, KLRA1P, MORC3, RASSF3, MEFV, PIP4K2A, EZH2, PSIP1, POLE3, PLEK, TTC1, HAUS8

Transcription factor: ZNF131 (zinc finger and BTB domain containing 35)
